GO term: imaginal disc-derived wing hair site selection
Species: Drosophila melanogaster
Database: Gene Ontology annotations
Description: Determination of the site in the cell of an imaginal disc-derived wing at which a prehair initiates outgrowth. Restriction of prehair initiation to the distalmost part of a cell is essential to ensure that each wing epithelial cell produces one adult hair that points distally.
Identifier: GO:0035320
Synonyms: wing hair site selection
Parent terms: is a establishment of proximal/distal cell polarity; part of establishment of imaginal disc-derived wing hair orientation
Aspect: biological process
Evidence codes: IMP mutant phenotype

Genes annotated directly (4):
- frtz (fritz): involved in, IMP PMID:15654087
- fz (frizzled): involved in, IMP PMID:7918095
- mwh (multiple wing hairs): involved in, IMP PMID:18723886
- Rac1 (Rac1): involved in, IMP PMID:8947551
